Organism: Candida albicans SC5314
Source: Gene Ontology annotations
Aspect: molecular function
Evidence codes: IBA biological aspect of ancestor

Genes annotated directly (2):
- CAALFM_CR06840WA (rRNA-binding ribosome biosynthesis protein): enables, IBA
- UTP13 (Utp13p): enables, IBA

GO term: U3 snoRNA binding
Binding to a U3 small nucleolar RNA.
Identifier: GO:0034511
Parent terms: is a snoRNA binding
